Organism: Homo sapiens
Source: Human Phenotype Ontology gene annotations

Genes with this phenotype in their diseases (40):
- STN1 (STN1 subunit of CST complex): Idiopathic pulmonary fibrosis (ORPHA:2032, frequent)
- SFTPA1 (surfactant protein A1): Idiopathic pulmonary fibrosis (ORPHA:2032, frequent)
- DSP (desmoplakin): Idiopathic pulmonary fibrosis (ORPHA:2032, frequent); arrhythmogenic cardiomyopathy with wooly hair and keratoderma (OMIM:605676)
- ATP11A (ATPase phospholipid transporting 11A): Idiopathic pulmonary fibrosis (ORPHA:2032, frequent)
- FCGR2A (Fc gamma receptor IIa): cystic fibrosis (OMIM:219700, 9/21)
- GJB6 (gap junction protein beta 6): Hidrotic ectodermal dysplasia (ORPHA:189, occasional)
- INTU (inturned planar cell polarity protein): orofaciodigital syndrome 17 (OMIM:617926, 1/1)
- RASGRP1 (RAS guanyl releasing protein 1): immunodeficiency 64 (OMIM:618534, 1/1)
- HPGD (15-hydroxyprostaglandin dehydrogenase): Isolated nail clubbing (ORPHA:217059, frequent)
- TLL1 (tolloid like 1): Atrial septal defect, ostium primum type (ORPHA:99106, occasional)
- TERT (telomerase reverse transcriptase): pulmonary fibrosis and/or bone marrow failure, Telomere-related, 1 (OMIM:614742, 21/51); Idiopathic pulmonary fibrosis (ORPHA:2032, frequent); interstitial lung disease 2 (OMIM:178500, 50%)
- DPP9 (dipeptidyl peptidase 9): Idiopathic pulmonary fibrosis (ORPHA:2032, frequent)
- SFTPA2 (surfactant protein A2): Idiopathic pulmonary fibrosis (ORPHA:2032, frequent); interstitial lung disease 2 (OMIM:178500, 50%)
- SLC34A2 (solute carrier family 34 member 2): Pulmonary alveolar microlithiasis (ORPHA:60025, occasional)
- EIF2AK4 (eukaryotic translation initiation factor 2 alpha kinase 4): Pulmonary capillary hemangiomatosis (ORPHA:199241, frequent)
- CFTR (CF transmembrane conductance regulator): cystic fibrosis (OMIM:219700, 9/21)
- TERC (telomerase RNA component): Idiopathic pulmonary fibrosis (ORPHA:2032, frequent); interstitial lung disease 2 (OMIM:178500, 50%)
- STK11 (serine/threonine kinase 11): Peutz-Jeghers syndrome (OMIM:175200)
- SFTPC (surfactant protein C): Idiopathic pulmonary fibrosis (ORPHA:2032, frequent); interstitial lung disease 2 (OMIM:178500, 50%)
- JAG1 (jagged canonical Notch ligand 1): Charcot-Marie-Tooth disease, axonal, Type 2HH (OMIM:619574, 1/8)
- PTEN (phosphatase and tensin homolog): Juvenile polyposis of infancy (ORPHA:79076, occasional)
- NCKAP1L (NCK associated protein 1 like): immunodeficiency 72 with autoinflammation (OMIM:618982, 1/4)
- PTH1R (parathyroid hormone 1 receptor): metaphyseal chondrodysplasia, Jansen type (OMIM:156400)
- FAM13A (family with sequence similarity 13 member A): Idiopathic pulmonary fibrosis (ORPHA:2032, frequent)
- PTCRA (pre T cell antigen receptor alpha): immunodeficiency 126, susceptibility to (OMIM:620931, 1/1)
- ABCA3 (ATP binding cassette subfamily A member 3): Idiopathic pulmonary fibrosis (ORPHA:2032, frequent)
- LRBA (LPS responsive beige-like anchor protein): combined immunodeficiency due to LRBA deficiency (OMIM:614700, 1/5)
- TGFB1 (transforming growth factor beta 1): cystic fibrosis (OMIM:219700, 9/21)
- KDM6B (lysine demethylase 6B): neurodevelopmental disorder with coarse facies and mild distal skeletal abnormalities (OMIM:618505, 1/1)
- PARN (poly(A)-specific ribonuclease): Idiopathic pulmonary fibrosis (ORPHA:2032, frequent)
- CD55 (CD55 molecule (Cromer blood group)): protein-losing enteropathy (OMIM:226300, 5/11)
- HNRNPH1 (heterogeneous nuclear ribonucleoprotein H1): neurodevelopmental disorder with craniofacial dysmorphism and skeletal defects (OMIM:620083, 1/1)
- HSPG2 (heparan sulfate proteoglycan 2): Dyssegmental dysplasia, Silverman-Handmaker type (ORPHA:1865, occasional)
- SLC5A6 (solute carrier family 5 member 6): neurodegeneration, infantile-onset, biotin-responsive (OMIM:618973, 1/2)
- PSMB8 (proteasome 20S subunit beta 8): proteasome-associated autoinflammatory syndrome 1 (OMIM:256040)
- BMPR1A (bone morphogenetic protein receptor type 1A): Juvenile polyposis of infancy (ORPHA:79076, occasional)
- MUC5B (mucin 5B, oligomeric mucus/gel-forming): Idiopathic pulmonary fibrosis (ORPHA:2032, frequent); interstitial lung disease 2 (OMIM:178500, 50%)
- NLRP3 (NLR family pyrin domain containing 3): Muckle-Wells syndrome (OMIM:191900, 2/2)
- RTEL1 (regulator of telomere elongation helicase 1): Idiopathic pulmonary fibrosis (ORPHA:2032, frequent)
- IL21 (interleukin 21): IL21-related infantile inflammatory bowel disease (OMIM:615767, 1/1)

Genes in whose patients this phenotype was looked for and not seen (1):
- SLCO2A1 (solute carrier organic anion transporter family member 2A1): hypertrophic osteoarthropathy, primary, autosomal dominant (OMIM:167100, 0/3)

Phenotype: Clubbing of fingers
Terminal broadening of the fingers (distal phalanges of the fingers).
Identifier: HP:0100759
Synonyms: Clubbed fingers; Clubbing (hands); Finger clubbing
Parent terms: is a Abnormal fingertip morphology; is a Clubbing
